Organism: Homo sapiens
Source: Rat Genome Database disease ontology annotations
Evidence codes: IAGP association of genotype and phenotype

Genes annotated directly (1):
- PRDM12 (PR/SET domain 12): IAGP from ClinVar; IAGP from OMIM; IAGP from ClinVar PMID:25741868; 2 more

Disease: hereditary sensory and autonomic neuropathy type 8
A hereditary sensory and autonomic neuropathy characterized by congenital insensitivity to pain and decreased sweating and tear production that has material basis in homozygous mutation in the PRDM12 gene on chromosome 9q34.
Identifier: DOID:0070153
Synonyms: CONGENITAL INSENSITIVITY TO PAIN-HYPOHIDROSIS SYNDROME; hereditary sensory and autonomic neuropathy, type VIII; HSAN8; HSAN VIII; PRDM12-RELATED CONDITION
Parent terms: is a hereditary sensory and autonomic neuropathy; is a autosomal recessive disease; is a Congenital Pain Insensitivity
